Curated Gene Ontology annotations of one organism
Evidence codes: ISS sequence or structural similarity

acetylcholinesterase activity (molecular function, GO:0003990)
- ACE-1 (Acetylcholinesterase): enables, ISS

Organism: Culex torrentium
